negative regulation of protein homooligomerization
Canis lupus familiaris, Gene Ontology annotations

Any process that stops, prevents, or reduces the frequency, rate or extent of protein homooligomerization.

Identifier: GO:0032463
Synonyms: down regulation of protein homooligomerization; down-regulation of protein homooligomerization; downregulation of protein homooligomerization
Parent terms: is a negative regulation of protein oligomerization; is a regulation of protein homooligomerization
Regulates: negatively regulates protein homooligomerization
Aspect: biological process
Evidence codes: IEA electronic annotation

Genes annotated directly (1):
- JMJD6 (jumonji domain containing 6, arginine demethylase and lysine hydroxylase): involved in, IEA
